Gene set: hes1
Organism: Homo sapiens
Source: Harmonizome dataset GeneRIF Biological Term Annotations
Set type: biological term
Association: gene-biological term associations from literature-supported statements describing functions of genes
Measurement: association by literature curation
hes family bHLH transcription factor 1. This protein belongs to the basic helix-loop-helix family of transcription factors. It is a transcriptional repressor of genes that require a bHLH protein for their transcription. The protein has a particular type of basic domain that contains a helix interrupting protein that binds to the N-box rather than the canonical E-box. [provided by RefSeq, Jul 2008] (NCBI Entrez Gene Database, 3280)

Genes (39):
PTOV1, CDKN1A, STAT1, ASCL1, REST, GLI1, SIRT1, HES6, COL1A2, E2F1, CDKN1C, CTNND2, GADD45A, KLF10, HES1, PARP1, NHLH2, STAT3, GATA1, CTAG2, NOTCH3, CXCL8, NOTCH2, FBXW7, MAP2,
DBF4, SOX9, COL1A1, NFKBIA, HEY1, MSI1, LSAMP, NOTCH1, LMO3, MMP9, FOLR1, HEY2, BRAF, JAG1
